# coproporphyrinogen oxidase activity

Organism: Pseudomonas aeruginosa PAO1
Source: Gene Ontology annotations
Aspect: molecular function
Evidence codes: IBA biological aspect of ancestor; IEA electronic annotation

Catalysis of the reaction: coproporphyrinogen III + 2 H+ + O2 = 2 CO2 + 2 H2O + protoporphyrinogen IX.

Genes annotated directly (3):
- PA0386 (coproporphyrinogen III oxidase): enables, IEA
- hemN (oxygen-independent coproporphyrinogen-III oxidase): enables, IEA
- hemF (coproporphyrinogen III oxidase): enables, IEA; IBA

Identifier: GO:0004109
Synonyms: coprogen oxidase activity; coproporphyrinogen-III oxidase activity; coproporphyrinogenase activity
Parent terms: is a oxidoreductase activity, acting on the CH-CH group of donors, oxygen as acceptor
